Leber congenital amaurosis 2
Drosophila melanogaster, Alliance of Genome Resources disease annotations

A Leber congenital amaurosis that is characterized by night blindness, some transient improvement in vision, and eventual progressive visual loss and has material basis in mutation in the RPE65 gene on chromosome 1.

Identifier: DOID:0110016
Synonyms: amaurosis congenita of Leber II; EARLY-ONSET RETINAL DYSTROPHY; LCA2; Leber congenital amaurosis type 2; Leber congenital amaurosis type II
Parent terms: is a autosomal recessive disease; is a Leber congenital amaurosis
Evidence codes: IEA electronic annotation

Associated genes (1):
- ninaB (neither inactivation nor afterpotential B): implicated via orthology, IEA based on RPE65 (Hsa), Rpe65 (Mmu)
